Organism: Homo sapiens
Source: miEAA, GO Annotations indirect mature

microRNAs (26):
hsa-miR-1-3p, hsa-miR-125b-5p, hsa-miR-1297, hsa-miR-134-5p, hsa-miR-16-5p, hsa-miR-197-3p, hsa-miR-214-3p, hsa-miR-26a-5p, hsa-miR-26b-5p, hsa-miR-3118, hsa-miR-3136-5p, hsa-miR-3167, hsa-miR-324-5p, hsa-miR-331-3p, hsa-miR-335-3p, hsa-miR-4439, hsa-miR-4465, hsa-miR-4513, hsa-miR-498-5p, hsa-miR-5003-3p, hsa-miR-6513-3p, hsa-miR-6516-3p, hsa-miR-6855-3p, hsa-miR-6857-3p, hsa-miR-744-5p,
hsa-miR-876-5p

microRNA set: isotype switching to IgG isotypes (GO:0048291)
